microRNA set: ALDH16A1
Species: Homo sapiens
Database: miEAA, NPInter mature

microRNAs (1):
- hsa-miR-186-3p
